Organism: Mus musculus
Source: miEAA, GO Annotations indirect mature

microRNAs (3):
- mmu-miR-17-5p
- mmu-miR-340-5p
- mmu-miR-375-3p

microRNA set: endocrine system development (GO:0035270)
